TBC1D23 (Homo sapiens): relations recorded in curated interaction databases

TBC1D23 interacts with API5 (BioGRID) [PMID 26344197]; ARL2 (BioGRID) [PMID 33961781]; ATG16L1 (BioGRID) [PMID 37689310]; ATG9A (BioGRID) [PMID 34369648]; ATOSB (IntAct/BioGRID) [PMID 32296183]; BAG2 (BioGRID) [PMID 33961781]; CAGE1 (IntAct/BioGRID) [PMID 25416956]; CHMP4B (BioGRID) [PMID 35831314]; DST (BioGRID) [PMID 35831314]; EHD2 (IntAct/BioGRID) [PMID 21988832]; EIF1AD (BioGRID) [PMID 33961781]; EIF3B (BioGRID) [PMID 32296183]; ERC1 (BioGRID) [PMID 35831314]; FAM174A (BioGRID) [PMID 33961781]; FHIP2A (IntAct/BioGRID) [PMID 34882091]; FHIP2B (IntAct/BioGRID) [PMID 34882091]; FLYWCH2 (IntAct/BioGRID) [PMID 26186194, 28514442, 33961781]; GEMIN5 (BioGRID) [PMID 35831314]; GLRX3 (BioGRID) [PMID 26344197]; GOLGA1 (BioGRID) [PMID 34079125]; HNF4A (BIND) [PMID 14988562]; HOOK3 (BioGRID) [PMID 28718761]; HOXB8 (BioGRID) [PMID 33961781]; HS2ST1 (IntAct/BioGRID) [PMID 26186194, 28514442, 33961781]; HSF2BP (BioGRID) [PMID 33961781].
TBC1D23 interacts with HSPA8 (IntAct/BioGRID) [PMID 28514442, 33961781]; HYOU1 (BioGRID) [PMID 33961781]; IPO5 (BioGRID) [PMID 35831314]; KBTBD7 (IntAct/BioGRID) [PMID 28514442]; KIF4A (BioGRID) [PMID 35271311]; KRTAP10-3 (BioGRID) [PMID 25416956]; KRTAP10-8 (IntAct/BioGRID) [PMID 25416956]; KRTAP10-9 (IntAct/BioGRID) [PMID 25416956]; KRTAP4-12 (IntAct/BioGRID) [PMID 25416956]; LAMTOR1 (BioGRID) [PMID 34079125]; MYPOP (BioGRID) [PMID 33961781]; NIPAL1 (BioGRID) [PMID 33961781]; NOPCHAP1 (IntAct/BioGRID) [PMID 21988832]; NPDC1 (IntAct/BioGRID) [PMID 26186194, 28514442, 33961781]; NPEPPS (BioGRID) [PMID 35831314]; OSGEP (BioGRID) [PMID 26344197]; PLEKHA4 (BioGRID) [PMID 31091453]; PSME4 (BioGRID) [PMID 35831314]; PTGES3 (BioGRID) [PMID 33961781]; RNF4 (BioGRID) [PMID 29180619]; S100A2 (BioGRID) [PMID 33961781]; SLAMF7 (IntAct/BioGRID) [PMID 26186194, 28514442, 33961781]; SPRED1 (IntAct) [PMID 32814053]; SSBP3 (IntAct/BioGRID) [PMID 25416956]; STK11 (IntAct/BioGRID) [PMID 21516116].
TBC1D23 interacts with TGOLN2 (IntAct/BioGRID) [PMID 29568061]; TIAM1 (IntAct) [PMID 35914814]; TNFAIP6 (BioGRID) [PMID 33961781]; TRIM28 (BioGRID) [PMID 29955894, 35831314]; WDR62 (IntAct/BioGRID) [PMID 25416956].